CDX1
Homo sapiens, Harmonizome dataset Pathway Commons Protein-Protein Interactions

caudal type homeobox 1. This gene is a member of the caudal-related homeobox transcription factor gene family. The encoded DNA-binding protein regulates intestine-specific gene expression and enterocyte differentiation. It has been shown to induce expression of the intestinal alkaline phosphatase gene, and inhibit beta-catenin/T-cell factor transcriptional activity. [provided by RefSeq, Jul 2008] (NCBI Entrez Gene Database, 1044)

Link: http://www.ncbi.nlm.nih.gov/gene/1044
Set type: interacting protein
Association: protein-protein associations from low-throughput or high-throughput protein-protein interaction data
Measurement: association by data aggregation

Genes (4):
CEBPA, LEF1, LGR4, SOX2
